Organism: Homo sapiens
Source: Human Phenotype Ontology gene annotations

Genes with this phenotype in their diseases (1):
- IHH (Indian hedgehog signaling molecule): acrocapitofemoral dysplasia (OMIM:607778)

Phenotype: Cone-shaped epiphysis of the 1st metacarpal
A cone-shaped appearance of the epiphysis of the 1st metacarpal, producing a 'ball-in-a-socket' appearance.
Identifier: HP:0010017
Synonyms: Cone-shaped end part of the 1st long bone of hand
Parent terms: is a Cone-shaped metacarpal epiphyses; is a Abnormality of the epiphysis of the 1st metacarpal; is a Cone-shaped epiphyses of the proximal phalanges of the hand
